hereditary spastic paraplegia 30
Rattus norvegicus, Rat Genome Database disease ontology annotations

A hereditary spastic paraplegia that has material basis in mutation in the KIF1A gene on chromosome 2q37.

Identifier: DOID:0110781
Synonyms: autosomal spastic paraplegia type 30; SPG30
Parent terms: is a autosomal genetic disease; is a hereditary spastic paraplegia
Child terms with annotated genes: hereditary spastic paraplegia 30B (1); hereditary spastic paraplegia 30A (1)
Evidence codes: ISO sequence orthology; ISS sequence or structural similarity

Genes annotated directly (1):
- Kif1a (kinesin family member 1A): ISO from ClinVar PMID:16199547; ISO PMID:21487076; ISO PMID:22258533; 1 more
